# inner ear morphogenesis

Organism: Danio rerio
Source: ZFIN single-gene phenotypes, by affected structure or process
Aspect: biological process

The process in which the anatomical structures of the inner ear are generated and organized. The inner ear is the structure in vertebrates that contains the organs of balance and hearing. It consists of soft hollow sensory structures (the membranous labyrinth) containing fluid (endolymph) surrounded by fluid (perilymph) and encased in a bony cavity (the bony labyrinth). It consists of two chambers, the sacculus and utriculus, from which arise the cochlea and semicircular canals respectively.

Genes whose perturbation gives this phenotype (18):
- slc12a2 (solute carrier family 12 member 2): (disrupted) slc12a2<to27d/to27d> ZDB-PUB-090731-6; (disrupted) slc12a2<tg414b/tg414b> ZDB-PUB-090731-6
- hmx3a (H6 family homeobox 3a): (decreased process quality) hmx3a<su3/su3> (AB) ZDB-PUB-190426-5
- mir18a (microRNA 18a): (process quality) WT + MO1-mir18a ZDB-PUB-090511-8
- eya4 (EYA transcriptional coactivator and phosphatase 4): (disrupted) AB + MO1-eya4 ZDB-PUB-080922-14; (disrupted) AB + MO2-eya4 ZDB-PUB-080922-14
- stw: (paedomorphic growth) stw<tw29c/tw29c> ZDB-PUB-970210-20
- mir15a-1 (microRNA 15a-1): (process quality) WT + MO1-mir15a-1 ZDB-PUB-090511-8
- mko: (disrupted) mko<jj108/jj108> (AB) ZDB-PUB-070629-12
- ptch1 (patched 1): (paedomorphic growth) ptch1<tj222/tj222> ZDB-PUB-970210-20; (paedomorphic growth) ptch1<tq236/tq236> ZDB-PUB-970210-20
- hhip (hedgehog interacting protein): (paedomorphic growth) hhip<tc256d/tc256d> ZDB-PUB-970210-20
- sparc (secreted protein, acidic, cysteine-rich (osteonectin)): (disrupted) AB + MO3-sparc ZDB-PUB-080429-7
- ant: (delayed) ant<m426/m426> (AB) ZDB-PUB-970210-23; (delayed) ant<m317/m317> (AB) ZDB-PUB-970210-23
- sox10 (SRY-box transcription factor 10): (decreased process quality) as11Tg + MO1-sox10 ZDB-PUB-140513-79; (decreased process quality) WT + MO1-sox10 ZDB-PUB-140513-79
- foxi1 (forkhead box i1): (disrupted) foxi1<m271/m271> (AB) ZDB-PUB-970210-23
- smo (smoothened, frizzled class receptor): (decreased process quality) smo<hi1640Tg/hi1640Tg> ZDB-PUB-190426-5
- rerea (arginine-glutamic acid dipeptide (RE) repeats a): (disrupted) rerea<tb210/tb210> ZDB-PUB-070629-17
- ahi1 (Abelson helper integration site 1): (decreased process quality) WT + MO1-ahi1 ZDB-PUB-111013-17
- wei: (paedomorphic growth) wei<to11/to11> ZDB-PUB-970210-20
- atp1b2b (ATPase Na+/K+ transporting subunit beta 2b): (disrupted) AB + MO4-atp1b2b ZDB-PUB-080922-14; (disrupted) AB + MO3-atp1b2b ZDB-PUB-080922-14

Further genes annotated to more specific terms (45):
adgrg6, atp6v1b2a, bbs2, bbs9, cdh11, cdh2, cep290, coch, cog4, crbn, cul4a, dcdc2b, eftud2, eif3f, ext2, eya1, fgf3, fgf8a, gly, grhl2b, irx1a, jag1b, kif15, lypd6b, mafba,
mib1, myo7aa, mysm1, ncoa3, otogl, pax8, pi4kb, pks1, psmb1, psmc3, ptena, rbm24a, s1pr2, sbno1, sbno2a, tbx1, tmie, uchl5, usp45, usp7

Identifier: GO:0042472
Parent terms: is a embryonic morphogenesis; part of ear morphogenesis; part of inner ear development
Child terms with annotated genes: auditory receptor cell morphogenesis (2); otolith morphogenesis (18); semicircular canal morphogenesis (22); otic vesicle morphogenesis (11)
